excretory pore
Caenorhabditis elegans, WormEnrichr library Anatomy AutoRIF

Set type: genes linked to the term through PubMed papers that mention both

Genes (18):
- lin-3 (EGF-like domain-containing protein;Protein lin-3)
- lpr-1 (Lipocalin domain-containing protein;Lipocln_cytosolic_FA-bd_dom domain-containing protein)
- mua-3 (Transmembrane cell adhesion receptor mua-3)
- let-4 (Leucine-rich repeat-containing protein let-4)
- lin-48 (Transcription factor ovo-like homolog lin-48)
- sos-1 (Son of sevenless homolog)
- let-23 (Receptor tyrosine-protein kinase let-23;receptor protein-tyrosine kinase)
- mls-2 (Homeobox protein mls-2)
- plep-1 (UNC93-like protein MFSD11)
- gpn-1 (GlyPicaN)
- mom-5 (Protein mom-5)
- lov-1 (Location of vulva defective 1)
- mdh-1 (Malate dehydrogenase, cytoplasmic)
- egg-6 (Leucine-rich repeat-containing protein egg-6)
- eor-1 (C2H2-type domain-containing protein;Zinc finger protein)
- let-60 (Ras protein let-60)
- lin-12 (lin-12/Notch intracellular domain)
- cfz-2 (Frizzled-2)
